# positive regulation of osteoblast proliferation

Organism: Canis lupus familiaris
Source: Gene Ontology annotations
Aspect: biological process
Evidence codes: IBA biological aspect of ancestor; IEA electronic annotation

Any process that activates or increases the rate or extent of osteoblast proliferation.

Genes annotated directly (1):
- TMEM119 (transmembrane protein 119): involved in, IBA; IEA

Genes annotated directly: involved in, IEA (4):
CCN1 HPSE ITGAV LTF

Identifier: GO:0033690
Synonyms: up regulation of osteoblast proliferation; up-regulation of osteoblast proliferation; upregulation of osteoblast proliferation
Parent terms: is a positive regulation of cell population proliferation; is a regulation of osteoblast proliferation
Regulates: positively regulates osteoblast proliferation
